# MRH domain containing 

Organism: Homo sapiens
Source: HGNC gene groups

Members (6):
M6PR IGF2R GNPTG OS9 ERLEC1 PRKCSH

Identifier: HGNC group 1233
